Transcription factor: ZBTB21 (zinc finger and BTB domain containing 21)
Species: Homo sapiens
Database: ChEA3 tissue library, ovary
Content: genes co-expressed with the factor in samples of this tissue

Co-expressed genes (300):
SPTY2D1, SIRT1, PHTF2, SH3GLB1, STK38, LYSMD3, CUL1, LRIF1, UBXN4, CNST, NFE2L2, RP11-480G7.2, NFIL3, TENT2, SHOC2, YIPF5, MTMR7, PALS2, AZIN1, KLF3, CHAMP1, IQGAP1, ARL6, ZFR, RP11-244H3.4,
CTDSPL2, TAX1BP1, AP1G1, ANKMY2, AP3M1, IKZF5, CCNI, PJA2, PCGF5, ARF4, ASCC1, SLC71A1, RP11-363H12.1, GABPA, ATAD1, SNAP23, PIGK, NEK7, UBE2D3, RABL3, TRMT5, DARS1, COPS2, WEE1, AC115115.4,
SEPTIN7, CSGALNACT2, TTC3, AFF4, SGTB, IFI16, VN1R108P, STAM, HIF1A, TCEAL2, ZNF600, TMED10, GUF1, EXOC5, SLAIN2, SERINC3, NOC3L, TTC27, RAB5A, ZNF620, ZMYM1, ARL8B, ZNF695, UBE2W, RAB14,
RINT1, GTF2A1, PDCD6IP, FOXN2, PPP1R15B, RYBP, PUM2, FAM149B1, POT1, FKTN, INTS7, WDR26, SERINC1, SLC25A24, PPP3CA, THUMPD3, VPS35, ZBED11, SGMS2, PANK3, TMTC3, RBM27, CALM1, COPB2, RP11-530A18.1,
DCTN4, IFNGR1, PPP4R3A, CGGBP1, RBM18, VPS26A, AZI2, ZC3H7A, API5, HSD17B12, ZNF644, KMT5A, ADD3, PTGES3P4, MKLN1, YTHDF2, ITFG1, PWWP2A, SNX6, YWHAZ, RAB10, LMBR1, PNRC2, GOLGA7, MOXD1,
PHF6, ZNF207, TPT1P13, SOCS5, UBE2NP1, LARP4, ARL6IP1, GNAQ, RP3-341D10.1, LRRC58, IFNGR2, WARS2, ZMYM4, SOAT1, RAB6A, AMD1, TMEM230, LACC1, DNAJA2, PAK2, NAA50, CASP2, ZNF860, TERF2IP, ZC3H11A,
CNOT1, SRP72, RUFY2, RP11-154P18.2, TXNL4B, TMEM135, ZNF25, STAU1, PLEKHB2, ZNF271P, MOB1B, RIMOC1, STT3B, MOCS2, GPBP1, RP11-262D11.2, AP5M1, TTC13, LARS1, SCYL2, ZC3H14, RAPH1, PSME4, KDELR2, SGCB,
CSNK2A1, TRMT61B, MAGOH2P, MTPN, RP11-276H19.4, BAZ1B, KIAA1191, ATP2C1, PIGN, ARL5B, TBC1D15, IFNAR1, ASNSD1, ZHX1, MIA3, PGAP1, PTPN12, RHEB, XRN2, PICALM, POLR2B, PHF10, ADNP, CEBPZ, TBK1,
ARFGAP3, SRP9, HSPA13, IFRD1, TNPO3, EIF4G2, EDEM3, UBE2Q2, MOAP1, SSX2IP, CAPN7, PDS5A, WASF3, RP11-451O13.1, UBTD2, NANP, RCHY1, DLD, CFAP53, RAB22A, HS2ST1, MTNAP1, CANX, RAP1GDS1, RPAP3,
TMED5, ARF6, RANBP9, PDIK1L, SERTAD2, CIBAR1, MYMK, SRP68P2, SCFD1, NAMPT, RP11-568G11.4, ATP11B, GXYLT1, SEC31A, BNIP3L, RANP7, ESYT2, PRELID3B, TES, USO1, PITPNB, PREPL, RAD17P1, INTS14, CLDND1,
ORC3, DPH3, NUDT10, AC092646.2, ATP6V1A, ZNF800, RP11-146N23.1, PTBP3, ACTR2, RHOA, PHAX, RP11-1360M22.10, OR5J1P, CREG1, RP11-14J7.7, CEP70, RP1-281H8.3, RP11-478L17.1, MBD4, MIER1, RPS24P6, ABCD3, ZMPSTE24, KRT16P4, OXSR1,
DRAM2, CHMP2B, RPS4XP10, GRPEL2, IQCB1, CALU, RP11-297L17.6, AIDA, RP11-325M4.2, RAP1AP, CTSL3P, RP11-552O4.2, DIPK1A, RPS3AP24, AGL, ADAM10, UCMA, RP11-2J18.1, AP000925.2, RP11-382N13.3, UBQLN1, MTRR, CTD-2014N11.1, UBE3A, SRSF3
